# lumbar ganglion

Organism: Caenorhabditis elegans
Source: Alliance of Genome Resources curated wild-type expression
Further genes annotated only to more specific terms: 480

The left and right lumbar ganglia lie behind the pre-anal ganglion in the tail, in lateral positions. Each contains 12 neuron cell bodies that send most of their neuronal processes into the ventral nerve cord via lumbar commissures and the pre-anal ganglion. There is no local neuropil in these ganglia in the hermaphrodite, instead they form most synapses in the pre-anal ganglion. Most lumbar neurons have sensory functions. In the adult male tail, these two ganglia gain many additional neurons and have some local neuropil. The lumbar neurons lie in close association with the lateral hypodermis, and most are posterior to the anus.

Genes expressed here (30):
- unc-69 (Short coiled-coil protein;Short coiled-coil protein homolog): (Nematoda Life Stage, in situ reporter) PMID:16725058
- qui-1 (Protein qui-1): (Nematoda Life Stage, in situ reporter) PMID:14988722
- kgb-1 (GLH-binding kinase 1): (adult Ce, in situ reporter) PMID:25500773
- cdc-25.4 (M-phase inducer phosphatase): (Nematoda Life Stage, in situ reporter) PMID:27770028
- unc-119 (Protein unc-119): (Nematoda Life Stage, in situ reporter) PMID:8996090; (Nematoda Life Stage, in situ reporter) PMID:8582641
- egl-44 (TEA domain-containing protein;Transcription enhancer factor-like protein egl-44): (Nematoda Life Stage, in situ reporter) PMID:11274062
- nep-21 (Neprilysin-2;Neprilysin-21): (Nematoda Life Stage, in situ reporter) PMID:11223883
- acy-1 (adenylate cyclase): (Nematoda Life Stage, in situ reporter) PMID:9724641
- dgn-1 (Dystroglycan 1): (Nematoda Life Stage, in situ reporter) PMID:22275151
- unc-53 (Adapter protein unc-53;Calponin-homology (CH) domain-containing protein): (Nematoda Life Stage, in situ reporter) PMID:12091307
- nphp-4 (uncharacterized protein): (Nematoda Life Stage, in situ reporter) PMID:15659564
- unc-63 (Acetylcholine receptor subunit alpha-type unc-63): (Nematoda Life Stage, in situ reporter) PMID:15280391
- nhr-50 (Nuclear receptor domain-containing protein): (Nematoda Life Stage, in situ reporter) PMID:10545240
- gly-12 (Alpha-1,3-mannosyl-glycoprotein 2-beta-N-acetylglucosaminyltransferase): (Nematoda Life Stage, in situ reporter) PMID:9867843
- nmgp-1 (Neuronal Membrane GlycoProtein): (adult hermaphrodite Ce, in situ reporter) PMID:34816431
- exc-7 (RRM domain-containing protein): (Nematoda Life Stage, in situ reporter) PMID:10403820
- clh-2 (Chloride channel protein): (Nematoda Life Stage, in situ reporter) PMID:11078724
- sir-2.1 (NAD-dependent protein deacetylase sir-2.1): (Nematoda Life Stage, in situ reporter) PMID:19896965
- gly-13 (Putative alpha-1,3-mannosyl-glycoprotein 2-beta-N-acetylglucosaminyltransferase): (Nematoda Life Stage, in situ reporter) PMID:9867843
- grl-1 (Ground-like domain-containing protein): (Nematoda Life Stage, in situ reporter) PMID:17076889
- ten-1 (EGF-like domain-containing protein;Teneurin-1;Tox-GHH domain-containing protein): (Nematoda Life Stage, in situ reporter) PMID:15936327
- rhgf-1 (Guanine nucleotide exchange factor): (Nematoda Life Stage, in situ reporter) PMID:14657363
- sel-2 (Putative neurobeachin homolog): (Nematoda Life Stage, in situ reporter) PMID:11997343
- mau-2 (Maternal uncoordinated protein 2): (Nematoda Life Stage, northern) PMID:15539489
- nhr-84 (Nuclear Hormone Receptor family): (Nematoda Life Stage, in situ reporter) PMID:10545240
- nhx-5 (Sodium/hydrogen exchanger): (Nematoda Life Stage, in situ reporter) PMID:12021279
- pges-2 (Prostaglandin E synthase 2): (Nematoda Life Stage, in situ reporter) PMID:19896965
- sta-1 (Signal transducer and activator of transcription 1): (Nematoda Life Stage, immunohistochemistry) PMID:16873887
- unc-77 (Sodium leak channel NALCN): (Nematoda Life Stage, in situ reporter) PMID:17350263
- exc-9 (Cysteine-rich protein 1): (Nematoda Life Stage, expression assay) PMID:32860501

Identifier: WBbt:0005830
Parent terms: is a tail ganglion
Child terms with annotated genes: lumbar ganglion left (481); lumbar ganglion right (484); lumbar neuron (475)
